# LINC02659

Organism: Homo sapiens
Source: Enrichr library lncHUB lncRNA Co-Expression
Set type: genes whose expression correlates most with the named gene across public RNA-seq samples
Resource: https://amp.pharm.mssm.edu/lnchub/

Genes (100):
TSSK1B CHRNB3 GK2 ZNF662 CDH5 ARAP3 IGFBP4 LAMA4 PTPRM TBX2 ZNF823 C16orf78 BOD1L2 LINC02881 AIG1 ABLIM3 SEMA3G SSH3 PRM1 ABCA10 MAS1L ZNF888 PADI3 GSG1L2 ARHGEF15
ZNF320 CCDC70 TGFBI UPK2 ALOX5 ZNF737 MAN1C1 MRGPRX2 ACSM6 KRTAP5-9 PRM2 ACTL7B OR10V1 ECSCR TEX51 CXCL12 MMRN2 SNX31 CD93 ADIRF DIPK2B ZNF432 HSD17B2 PKD1L1 PPFIBP2
KRT7 UBQLN3 HMGB4 KIF2B TRAK1 SNCG GCNT4 OSR1 SH3GLB1 GSTM4 MGAT1 CYP4F22 TMC7 CIMIP4 RNF128 ACOXL TNP1 S100A4 PDE10A SRPX2 MYCT1 TPSAB1 TIE1 TAC3 COL15A1
ADCY4 CMTM2 ACKR5 C10orf62 ZNF436 TMEM273 ZNF366 BTBD16 ZNF626 LRP1 ACER2 ACTL7A PREX2 ADGRL4 CMA1 PLA2G2F PPARG GLT8D1 PGRMC2 MDFIC OR4A47 UGGT2 ANO6 VSIG2 OR4X2
